Set: Acute Hiv Infection
Species: Homo sapiens
Database: Harmonizome dataset DisGeNET Gene-Disease Associations
Link: https://www.disgenet.org/browser/0/1/0/C0343752
Set type: disease
Association: gene-disease associations curated from genetic association studies
Measurement: genetic association by data aggregation from genome-wide association and other genetic association studies

Genes (45):
ADAMTS13, AGRP, ARHGEF2, ARMH1, ARTN, CBLIF, CCL2, CD163, CD28, CD9, CHP1, CXCL10, CXCL13, CXCR4, EBNA1BP2, FABP2, FAS, FCGR1A, FCGR3A, GZMA, HAVCR2, HLA-B, IFNA1, IFNA13, IL2,
IL6, IL9, JAG1, LAMP3, LANCL1, LGALS9, LSAMP, MAPK1, NRSN1, PPP1R2C, PSMD7, RABEPK, RPSA, SOAT1, SRY, TLR8, TMED2, TNFSF10, TP63, TPPP
